uracil phosphoribosyltransferase activity
Saccharomyces cerevisiae S288C, Gene Ontology annotations

Catalysis of the reaction: diphosphate + UMP = 5-phospho-alpha-D-ribose 1-diphosphate + uracil.

Identifier: GO:0004845
Parent terms: is a pentosyltransferase activity
Aspect: molecular function
Evidence codes: EXP inferred from experiment; IDA direct assay; IEA electronic annotation; RCA reviewed computational analysis

Genes annotated directly (1):
- FUR1 (uracil phosphoribosyltransferase): enables, EXP PMID:1913872; IDA PMID:2189783; IEA; RCA (part of pyrimidine ribonucleotide salvage; occurs in cytosol; has input uracil; has input 5-O-phosphonato-alpha-D-ribofuranosyl diphosphate(5-); has output diphosphoric acid)
